Kinase: ACVRL1 (activin A receptor like type 1)
Species: Homo sapiens
Database: KEA3, ARCHS4.coexp library
Content: genes co-expressed with the kinase across public RNA-seq samples

Co-expressed genes (300):
GNG12 ADCY6 PVR ECE1 CD151 RBMS2 NPR1 COL13A1 ITGA5 HTR1B EPAS1 LOXL2 INF2 FAM43A PPM1F SORBS3 RAPGEF3 DLL4 HIC1 NUCB1 SERPINE1 APLN GRK5 TGFBR2 JCAD
BMX CCN2 LAMA4 DNASE1L1 FLT4 GNAI2 FAM124B GIMAP8 ESM1 F2R FLNB MUC13 ADGRF5 ANPEP NIBAN2 BCL6B RAMP2 MYH9 NRP2 TMEM255B TRIOBP PLVAP LAMB2 EHD4 EPHB4
TM4SF18 ARHGAP29 THBS1 KANK2 DOCK6 TNS1 KCTD12 EMP1 PDGFB MGAT4B NOTCH4 ATP8B1 VAT1 PTPRB NRP1 ZG16 SLC12A4 CD9 DOCK9 SRPX2 EXOC3L1 PLCB3 PHLDB1 SERPINH1 TAOK2
RHOC SHANK3 RETSAT CCM2L GNS IGFBP7 FAM3D PROCR SMTN LYVE1 LGALS4 APLP2 HSPA12B CD59 NHERF2 SHE COL4A2 TSPAN9 AGER MTUS1 LYPD8 TANC1 CAVIN1 MMP14 NDST1
MMP2 CLEC14A GASK1B DOCK1 ADCY4 C1QTNF5 SPTBN1 PARVA CA4 C1R TEK TSPAN8 SEMA6B SASH1 IL6ST KDR HEG1 GSN GLCE SCARF1 BMP6 DYSF P3H3 RHOB ADGRL4
ANGPT2 TUBB6 TXNDC5 EMILIN1 NFE2L1 HDAC7 FGD5 GNA11 PECAM1 FKBP1A TINAGL1 TSPAN15 ABI3BP MXD4 DLC1 AOC3 TMEM54 KRT20 JAG2 KIF1C TRAM2 FBLN2 SOX7 VWFP1 ARHGAP31
RGS3 ADAMTS7 ITGB1 LTBP4 PCDH1 C1QTNF1 DCHS1 CAV1 SLC26A3 LAMC1 FSTL1 RHOJ NBL1 ADGRA2 FBLIM1 MS4A12 APP CRIM1 TPM4 HHIP LAMP1 ALDH2 NOS3 SOX18 VWF
ADAM15 MMRN2 CDC50A SEC14L1 CDC42BPB MVP PEAR1 ROBO4 ANGPTL2 RCN3 RASIP1 COL15A1 CNOT12 CDH5 NXPE4 MYO1C DAB2IP GPIHBP1 CCL14 MGLL TNS2 MYCT1 ITGAV CDC42EP5 CLEC3B
EHD2 SLCO2A1 PALMD ESAM BMPR2 MAP3K11 SEMA3G PTPRM SRPX ERG PLXNA2 HYAL2 DAPK3 PXDC1 LTBP2 SHROOM4 ARAP3 H6PD SH3D19 EFEMP1 NID1 FLT1 PXDN TIE1 CLCA4
PLXND1 ANKRD1 BCAR1 EFEMP2 KANK3 SMAD6 AFAP1L1 HYI CYBRD1 IGFBP4 LDB2 CDH17 PLOD1 TACC1 PHETA2 HSD11B2 BOK PDGFRB LAMB1 NTN4 RPS6KA2 EMCN ZC3H7B COL4A1 MCAM
CTNND1 VASH1 IGHA1 TSPAN18 TCN2 MMRN1 HECW2 GALNT1 SYNPO HSPG2 CD81 BACE2 PCDH12 THBD GPA33 C1S EGFL7 TGM2 ST6GALNAC1 CALCRL MAOA SPARC CPT1A ICAM2 THSD1
IGHA2 COL18A1 PGF BGN EDN1 FZD4 ECSCR MYO1D BMP1 ENG CD34 SELENON CD93 CASKIN2 SOX17 COL6A2 PALM2AKAP2 PLSCR4 LRRC32 PRSS23 PHGR1 GPR4 TIMP2 DAB2 SEMA3F
